Organism: Caenorhabditis elegans
Source: Gene Ontology annotations
Aspect: cellular component
Evidence codes: IBA biological aspect of ancestor; IDA direct assay; IEA electronic annotation; NAS non-traceable author statement

Genes annotated directly (14):
- dyf-13 (Intraflagellar transport protein 56 homolog): part of, NAS PMID:28479320; IBA
- dyf-2 (WD repeat-containing protein dyf-2): part of, IDA PMID:16957054
- ift-74 (Intraflagellar transport protein 74 homolog): part of, NAS PMID:28479320; IEA; IBA
- dyf-6 (Intraflagellar transport protein 46 homolog): part of, NAS PMID:28479320; IBA
- dyf-11 (TRAF3-interacting protein 1): part of, IDA PMID:18369462; NAS PMID:28479320; IBA
- dyf-3 (Clusterin-associated protein 1 homolog): part of, NAS PMID:28479320; IBA
- osm-1 (Intraflagellar transport protein osm-1): part of, IDA PMID:17314406; NAS PMID:28479320; IBA
- ifta-2 (Intraflagellar transport associated protein 2): part of, NAS PMID:28479320
- ift-81 (Intraflagellar transport protein 81 homolog): part of, NAS PMID:28479320; IEA; IBA
- osm-6 (Intraflagellar transport protein 52 C-terminal domain-containing protein): part of, NAS PMID:28479320; IBA
- osm-5 (Intraflagellar transport protein 88 homolog): part of, IDA PMID:17314406; NAS PMID:28479320
- ift-20 (Intraflagellar transport protein 20 homolog): part of, NAS PMID:28479320
- che-13 (Intraflagellar transport protein che-13): part of, IDA PMID:17314406; NAS PMID:28479320; IBA
- dyf-1 (Tetratricopeptide repeat protein 30 homolog): part of, NAS PMID:28479320; IBA

GO term: intraciliary transport particle B
The larger subcomplex of the intraciliary transport particle; characterized complexes have molecular weights around 550 kDa.
Identifier: GO:0030992
Synonyms: intraflagellar transport complex B; intraflagellar transport particle B
Parent terms: is a protein-containing complex; part of intraciliary transport particle
